Organism: Homo sapiens
Source: DISEASES (Jensen lab), knowledge channel; confidence from 1 to 5

Genes annotated directly (1):
- BCS1L (BCS1 ubiquinol-cytochrome c reductase complex chaperone): confidence 5, MedlinePlus

Term: GRACILE syndrome
A mitochondrial disorder characterized by fetal growth restriction, aminoaciduria, cholestasis, iron overload, lactocidosis, and early death that has material basis in homozygous or compound heterozygous mutation in the BCS1L gene on chromosome 2q35.
Identifier: DOID:0111455
Synonyms: Fellman disease; Fellman syndrome; Finnish lactic acidosis with hepatic hemosiderosis; Finnish Lethal Neonatal Metabolic Syndrome; FLNMS; growth delay-aminoaciduria-cholestasis-iron overload-lactic acidosis-early death syndrome
Parent terms: is a autosomal recessive disease; is a hemosiderosis; is a cholestasis; is a syndrome; is a lactic acidosis; is a mitochondrial metabolism disease; is a Renal Aminoacidurias; is a Fetal Growth Retardation
